Organism: Homo sapiens
Source: Harmonizome dataset GO Biological Process Annotations 2015
Set type: biological process

Genes (23):
AQP1 ATP2B2 GUCA2B GUCY1A1 GUCY1A2 GUCY1B1 GUCY2C GUCY2D GUCY2F HTR2B HTR2C NPPA NPPB NPPC NPR1 NPR2 PDE10A PDE11A PDE1A PDE1B PDE2A PDE5A RORA

Gene list: cgmp metabolic process
The chemical reactions and pathways involving cyclic GMP, guanosine 3',5'-phosphate. (Gene Ontology, GO_0046068)
Link: http://amigo.geneontology.org/amigo/term/GO:0046068
